Gene set: PMC7053053-13000 2020 943 MOESM1 ESM.docx-0-AKT1 AKT1
Species: Homo sapiens
Database: Enrichr library Rummagene kinases
Study: PMC7053053
Set type: gene sets mined from supplementary tables of open-access papers
Resource: https://rummagene.com/

Genes (19):
- ALK (ALK receptor tyrosine kinase)
- AMER1 (APC membrane recruitment protein 1)
- APC (APC regulator of Wnt signaling pathway)
- ARAF (A-Raf proto-oncogene, serine/threonine kinase)
- ARID1A (AT-rich interaction domain 1A)
- ATM (ATM serine/threonine kinase)
- ATRX (ATRX chromatin remodeler)
- BAP1 (BRCA1 associated deubiquitinase 1)
- BCOR (BCL6 corepressor)
- BRAF (B-Raf proto-oncogene, serine/threonine kinase)
- BRCA1 (BRCA1 DNA repair associated)
- BRCA2 (BRCA2 DNA repair associated)
- CCND1 (cyclin D1)
- CCNE1 (cyclin E1)
- CDH1 (cadherin 1)
- CDK4 (cyclin dependent kinase 4)
- CDK6 (cyclin dependent kinase 6)
- CDKN2A (cyclin dependent kinase inhibitor 2A)
- CIC (capicua transcriptional repressor)
